Relations of Homo sapiens GAPDH in curated interaction databases, through Pathway Commons

GAPDH interacts with A2M (IntAct) [PMID 17174955]; AAR2 (BioGRID) [PMID 28515276]; AARS1 (HPRD) [PMID 16263121]; ACD (IntAct/BioGRID) [PMID 21044950]; ACE2 (BioGRID) [PMID 36057605]; ACLY (BioGRID) [PMID 35831314]; ACOT7 (BioGRID) [PMID 22863883]; ACTB (IntAct/BioGRID/HPRD) [PMID 11846445, 15047060, 17174955, 35831314]; ACTC1 (IntAct/BioGRID) [PMID 21900206, 30890647]; ACTG1 (HPRD) [PMID 16263121]; ACTN1 (HPRD) [PMID 16263121]; ACTN4 (BioGRID) [PMID 35831314]; ACTR2 (BioGRID) [PMID 35271311]; ADAMTSL4 (IntAct) [PMID 32814053]; ADRB2 (BioGRID) [PMID 23798571]; AGO2 (BioGRID) [PMID 29955039, 35831314]; AGR2 (BioGRID) [PMID 30575818, 31436131]; AHCY (IntAct/BioGRID) [PMID 28877994, 35831314]; AIMP2 (BioGRID) [PMID 35546148]; AK3 (IntAct) [PMID 32814053]; AKAP12 (BioGRID) [PMID 35271311]; AKR1A1 (BioGRID) [PMID 26344197]; AKT1 (BioGRID) [PMID 16027165]; AKTIP (BioGRID) [PMID 27512140]; ALDH1B1 (BioGRID) [PMID 35831314].
GAPDH interacts with ALDOA (IntAct/BioGRID/HPRD) [PMID 16263121, 23219802, 26344197, 31536960]; ALPP (IntAct) [PMID 17174955]; ANKRD10 (BioGRID) [PMID 35271311]; ANKRD36 (BioGRID) [PMID 26496610]; ANKRD36B (IntAct) [PMID 26496610]; ANKRD55 (BioGRID) [PMID 31620119]; ANLN (BioGRID) [PMID 31586073]; ANXA1 (IntAct/BioGRID) [PMID 15047060, 21900206]; ANXA2 (IntAct) [PMID 15047060]; ANXA6 (IntAct) [PMID 15047060]; ANXA7 (IntAct/BioGRID) [PMID 21900206]; AP2B1 (BioGRID) [PMID 35831314]; AP2M1 (BioGRID) [PMID 19380743]; APOD (IntAct) [PMID 17174955]; APP (IntAct/BioGRID/HPRD) [PMID 8473906, 21244100, 21832049, 32814053]; AQP1 (IntAct) [PMID 23219802]; AR (BioGRID/HPRD) [PMID 8872471, 32814769]; ARHGAP24 (BioGRID) [PMID 36168627]; ARL15 (IntAct/BioGRID/HPRD) [PMID 16169070]; ARL8B (IntAct) [PMID 17174955]; ARRB2 (IntAct/BioGRID) [PMID 17620599]; ASAH1 (IntAct) [PMID 17174955]; ASB15 (BioGRID) [PMID 24337577]; ASB16 (BioGRID) [PMID 24337577]; ASPSCR1 (IntAct/BioGRID) [PMID 26186194, 28514442, 33961781].
GAPDH interacts with ASS1 (BioGRID) [PMID 26344197, 35271311]; ASXL1 (BioGRID) [PMID 36180891]; ASXL2 (BioGRID) [PMID 36180891]; ASXL3 (BioGRID) [PMID 36180891]; ATF1 (BioGRID) [PMID 25192599]; ATF2 (BIND/IntAct/BioGRID) [PMID 15546613, 22304920]; ATG16L1 (BioGRID) [PMID 37689310]; ATN1 (BioGRID/HPRD) [PMID 16713569]; ATP5F1A (IntAct) [PMID 15047060, 17174955]; ATP5F1B (IntAct) [PMID 17174955]; ATP6V0D1 (IntAct) [PMID 17174955]; ATP6V1A (IntAct) [PMID 17174955]; ATP6V1B2 (IntAct) [PMID 17174955]; ATXN1 (BioGRID/HPRD) [PMID 8872471]; ATXN2 (BioGRID) [PMID 35831314]; ATXN3 (BioGRID) [PMID 30455355]; AZU1 (IntAct) [PMID 17174955]; BAP1 (BioGRID) [PMID 35446349]; BCAM (IntAct) [PMID 23219802]; BCAR1 (IntAct) [PMID 28007913]; BCL2L1 (BioGRID) [PMID 27684187]; BCL6 (BIND) [PMID 15531890]; BGLT3 (BioGRID) [PMID 32347575]; BID (IntAct/BioGRID) [PMID 21900206]; BIRC3 (BioGRID) [PMID 30948266].
GAPDH interacts with BLK (IntAct/BioGRID) [PMID 25852190]; BMI1 (IntAct) [PMID 34316702]; BPGM (HPRD) [PMID 9308888]; BRCA1 (BioGRID) [PMID 26831064]; BRD4 (BioGRID) [PMID 31239290]; BTBD2 (IntAct/BioGRID/HPRD) [PMID 16169070]; BTF3 (BioGRID) [PMID 33644029]; BTK (IntAct/BioGRID) [PMID 21080425]; CACYBP (BioGRID) [PMID 35831314]; CALD1 (BioGRID) [PMID 35831314]; CAMK1 (HPRD) [PMID 15680915]; CAMK2A (IntAct) [PMID 32814053]; CAMK2B (HPRD) [PMID 15199064]; CAMK4 (HPRD) [PMID 15680915]; CAND1 (IntAct/BioGRID) [PMID 21145461]; CAP1 (BioGRID) [PMID 35831314]; CAPN6 (IntAct) [PMID 17174955]; CAPNS1 (BioGRID) [PMID 22863883]; CAPZB (BioGRID) [PMID 35271311]; CBL (BioGRID) [PMID 15107835]; CCAR2 (BioGRID) [PMID 33459133]; CCAT1 (BioGRID) [PMID 34431227]; CCDC38 (IntAct/BioGRID) [PMID 30021884]; CCDC8 (BioGRID) [PMID 24711643]; CCNB1 (BioGRID) [PMID 16474839].
GAPDH interacts with CCNF (BioGRID) [PMID 36114006]; CCT4 (BioGRID) [PMID 35831314]; CCT6A (BioGRID) [PMID 35831314]; CCT7 (BioGRID) [PMID 35831314]; CD4 (IntAct/BioGRID) [PMID 15047060]; CD81 (BioGRID) [PMID 23463506]; CDC5L (IntAct/BioGRID) [PMID 20467437]; CDC73 (IntAct/BioGRID) [PMID 27462432, 30021884]; CDCA2 (IntAct/BioGRID) [PMID 30021884]; CDK17 (IntAct/BioGRID) [PMID 23602568]; CDK2 (BioGRID) [PMID 21319273]; CDK5 (IntAct/BioGRID) [PMID 30021884]; CDK7 (BioGRID) [PMID 36042349]; CDK9 (BioGRID) [PMID 26209609]; CDKN1A (BioGRID) [PMID 16474839]; CDKN2A (IntAct/BioGRID) [PMID 17955473]; CFL1 (BioGRID) [PMID 26344197]; CFTR (IntAct) [PMID 29924966, 36012204]; CHD3 (BioGRID) [PMID 28977666]; CHD4 (BioGRID) [PMID 28977666]; CHMP4C (BioGRID) [PMID 31586073]; CHP1 (HPRD) [PMID 15312048]; CIT (BioGRID) [PMID 31586073]; CKMT1A (IntAct) [PMID 17174955]; CKMT1B (IntAct) [PMID 17174955].
GAPDH interacts with CLTC (BioGRID) [PMID 35831314]; CNDP2 (BioGRID) [PMID 35831314]; CNN3 (BioGRID) [PMID 35831314]; COLEC10 (HPRD) [PMID 16236267]; COLGALT1 (BioGRID) [PMID 35831314]; COP1 (BioGRID) [PMID 37689310]; COPS2 (IntAct) [PMID 24421388]; COPS3 (IntAct) [PMID 24421388]; COPS5 (IntAct/BioGRID) [PMID 21145461, 24421388]; COPS6 (IntAct/BioGRID) [PMID 21145461, 24421388]; COPS8 (IntAct) [PMID 24421388]; CPSF6 (BioGRID) [PMID 35271311]; CREBBP (BIND) [PMID 15616580]; CRMP1 (IntAct) [PMID 32814053]; CROCC (IntAct/BioGRID) [PMID 30021884]; CRY1 (IntAct) [PMID 23133559]; CRYZ (BioGRID) [PMID 22863883]; CSTF3 (BioGRID) [PMID 22939629]; CTBP1 (IntAct/BioGRID) [PMID 26344197, 31041561]; CTBP2 (BioGRID) [PMID 30585266]; CTNNB1 (IntAct/BioGRID) [PMID 27684187, 32814053]; CTSG (IntAct) [PMID 17174955]; CTTN (IntAct) [PMID 28877994]; CUL1 (IntAct/BioGRID) [PMID 21145461]; CUL2 (IntAct/BioGRID) [PMID 21145461].
GAPDH interacts with CUL3 (IntAct/BioGRID) [PMID 21145461, 35563538]; CUL4A (BioGRID) [PMID 30945288]; CUL4B (IntAct/BioGRID) [PMID 21145461, 28225217, 30945288]; CUL7 (BioGRID) [PMID 24711643]; CYLD (BioGRID) [PMID 27591049, 31067453]; CYP11A1 (IntAct) [PMID 17174955]; CYP19A1 (IntAct) [PMID 17174955]; DCAF4 (BioGRID) [PMID 37689310]; DCPS (BioGRID) [PMID 22863883]; DDOST (IntAct) [PMID 17174955]; DDRGK1 (BioGRID) [PMID 32807901]; DDX24 (BioGRID) [PMID 35864588]; DDX39B (BioGRID) [PMID 32989256, 35973989]; DDX3X (IntAct) [PMID 15047060]; DDX5 (IntAct) [PMID 15047060]; DET1 (BioGRID) [PMID 37689310]; DFFA (BioGRID) [PMID 22863883]; DHRS2 (IntAct) [PMID 15047060]; DHRS9 (IntAct) [PMID 32814053]; DHX9 (BioGRID) [PMID 35831314]; DLST (IntAct) [PMID 17174955]; DNAJB6 (BioGRID) [PMID 33961781]; DNAJC7 (BioGRID) [PMID 35831314]; DPP4 (BioGRID) [PMID 34709727]; DPYD (BioGRID) [PMID 26344197].
GAPDH interacts with DPYSL2 (BioGRID) [PMID 35831314]; DSP (BioGRID) [PMID 35831314]; DTNB (BioGRID) [PMID 26344197]; DUT (BioGRID) [PMID 26344197]; DUX4 (IntAct/BioGRID) [PMID 26816005]; DYNLL1 (HPRD) [PMID 14760703]; DYRK2 (IntAct) [PMID 32707033]; E2F1 (BIND) [PMID 11799066, 11799067]; E2F4 (BIND) [PMID 11799066, 11799067, 15525513, 15782160]; EED (BioGRID) [PMID 24457600]; EEF1A1 (BioGRID/HPRD) [PMID 17027006, 22863883, 22939629, 26344197]; EEF1B2 (IntAct) [PMID 15047060]; EEF2 (BioGRID/HPRD) [PMID 16263121, 35831314]; EFTUD2 (BioGRID) [PMID 28515276]; EGFR (IntAct/BioGRID/HPRD) [PMID 16799092, 20029029, 23956138, 24658140, 25402006, 31980649]; EIF1B (IntAct) [PMID 17353931]; EIF3B (IntAct) [PMID 15047060]; EIF3C (IntAct) [PMID 15047060]; EIF3D (IntAct) [PMID 15047060]; EIF3E (IntAct) [PMID 15047060]; EIF3H (HPRD) [PMID 16263121]; EIF3I (IntAct) [PMID 15047060]; EIF3K (IntAct) [PMID 15047060]; EIF3M (IntAct/HPRD) [PMID 15047060, 16263121]; EIF4A2 (IntAct) [PMID 15047060].
GAPDH interacts with ELP3 (BIND) [PMID 15616580]; EMC1 (BioGRID) [PMID 27342126]; EMC2 (BioGRID) [PMID 27342126]; EMC4 (BioGRID) [PMID 27342126]; ENO1 (IntAct/BioGRID) [PMID 15047060, 22939629, 26344197, 27184079]; ENO2 (BioGRID) [PMID 26344197]; ENO3 (BioGRID) [PMID 26344197]; EP300 (BioGRID) [PMID 18552833]; EPRS1 (BioGRID) [PMID 35831314]; ERBB2 (IntAct/BioGRID) [PMID 24658140, 31980649]; ERBB4 (IntAct) [PMID 24658140]; ERLIN2 (BioGRID) [PMID 35271311]; ESD (BioGRID) [PMID 35271311]; ESR1 (IntAct/BioGRID) [PMID 21182205, 33069770, 33731348]; ESRRB (BioGRID) [PMID 24189400]; EWSR1 (BioGRID) [PMID 24999758]; EXOC5 (IntAct) [PMID 32814053]; EZH2 (BioGRID) [PMID 36517590]; FAF1 (BioGRID) [PMID 28443643]; FANCD2 (BioGRID) [PMID 31180492]; FARSB (IntAct) [PMID 15047060]; FASN (HPRD) [PMID 16263121]; FBXO6 (BioGRID) [PMID 22268729]; FBXO7 (BioGRID) [PMID 27503909]; FERMT2 (BioGRID) [PMID 22863883].
GAPDH interacts with FGD5 (BioGRID) [PMID 33762435]; FHIP1A (IntAct) [PMID 34882091]; FKBP6 (IntAct/HPRD) [PMID 19001379, 32814053]; FLNA (HPRD) [PMID 16263121]; FN1 (BioGRID) [PMID 19738201, 23750785]; FNDC3A (BioGRID) [PMID 32963011]; FOLR1 (BioGRID) [PMID 34185411]; FOXO3 (BIND) [PMID 15084260]; FUS (BioGRID) [PMID 25192599]; FYN (IntAct) [PMID 32814053]; FZR1 (BioGRID) [PMID 33306668]; G3BP1 (IntAct/BioGRID) [PMID 30021884]; GABARAP (IntAct) [PMID 20562859]; GABARAPL1 (IntAct) [PMID 20562859]; GABARAPL2 (IntAct) [PMID 20562859]; GADD45A (IntAct/BioGRID) [PMID 21900206]; GAPDHS (IntAct/BioGRID) [PMID 26186194, 28514442, 33961781]; GAS7 (IntAct/BioGRID) [PMID 16055720]; GBA1 (IntAct) [PMID 17174955]; GBP1 (BioGRID) [PMID 22863883]; GDPGP1 (BioGRID) [PMID 26344197]; GLB1 (IntAct) [PMID 17174955]; GLOD4 (BioGRID) [PMID 26344197]; GMCL2 (IntAct) [PMID 32814053]; GNAI2 (IntAct/HPRD) [PMID 15047060, 16263121].
GAPDH interacts with GNB2 (BioGRID) [PMID 37689310]; GOT2 (IntAct/BioGRID) [PMID 21900206]; GPD1L (BioGRID) [PMID 26344197]; GPRC5A (IntAct/BioGRID) [PMID 30021884]; GPS1 (IntAct) [PMID 24421388]; GRB2 (BioGRID) [PMID 19380743]; GRIA2 (BioGRID) [PMID 22537872]; GRM1 (HPRD) [PMID 9886087]; GRWD1 (BioGRID) [PMID 29991511]; GSK3B (IntAct/BioGRID) [PMID 21900206, 30711629, 30824926]; GSS (IntAct) [PMID 18309294]; GSTM3 (BioGRID) [PMID 35831314]; GUSB (IntAct) [PMID 17174955]; H2AC4 (IntAct/BioGRID) [PMID 30021884]; H2AC8 (IntAct/BioGRID) [PMID 30021884]; H2BC10 (IntAct) [PMID 15047060]; H2BC4 (IntAct) [PMID 15047060]; H2BC6 (IntAct) [PMID 15047060]; H2BC7 (IntAct) [PMID 15047060]; H2BC8 (IntAct) [PMID 15047060]; H3-3A (BIND) [PMID 15616580]; H3-3B (BIND) [PMID 15616580]; H3-4 (BIND) [PMID 16025112]; H4C1 (BIND/IntAct) [PMID 15616580, 25417112]; H4C11 (BIND/IntAct) [PMID 15616580, 25417112].
GAPDH interacts with H4C12 (BIND/IntAct) [PMID 15616580, 25417112]; H4C13 (BIND/IntAct) [PMID 15616580, 25417112]; H4C14 (BIND/IntAct) [PMID 15616580, 25417112]; H4C15 (BIND/IntAct) [PMID 15616580, 25417112]; H4C16 (BIND/IntAct) [PMID 15616580, 25417112]; H4C2 (BIND/IntAct) [PMID 15616580, 25417112]; H4C3 (BIND/IntAct) [PMID 15616580, 25417112]; H4C4 (BIND/IntAct) [PMID 15616580, 25417112]; H4C5 (BIND/IntAct) [PMID 15616580, 25417112]; H4C6 (BIND/IntAct) [PMID 15616580, 25417112]; H4C8 (BIND/IntAct) [PMID 15616580, 25417112]; H4C9 (BIND/IntAct) [PMID 15616580, 25417112]; HCFC1 (BioGRID) [PMID 35831314]; HDAC4 (BioGRID) [PMID 27684187]; HDAC6 (BioGRID) [PMID 26643866, 35676659]; HDLBP (BioGRID) [PMID 36244648]; HERC5 (BioGRID) [PMID 35671810]; HES1 (IntAct/BioGRID) [PMID 21900206]; HEXIM1 (BioGRID) [PMID 29845934]; HMGB1 (BioGRID) [PMID 35831314]; HMGB2 (BioGRID) [PMID 35831314]; HNF4A (BIND) [PMID 14988562]; HNF4G (BIND/BioGRID/HPRD) [PMID 15604093]; HNRNPA0 (BioGRID) [PMID 35831314]; HNRNPA1 (IntAct/BioGRID) [PMID 15047060, 25324306, 35831314].
GAPDH interacts with HNRNPA2B1 (IntAct/BioGRID) [PMID 15047060, 35831314]; HNRNPA3 (BioGRID) [PMID 22939629]; HNRNPAB (BioGRID) [PMID 35831314]; HNRNPD (IntAct/BioGRID) [PMID 15047060, 35831314]; HNRNPH1 (IntAct) [PMID 15047060]; HNRNPL (BioGRID) [PMID 35831314]; HNRNPR (BioGRID) [PMID 35831314]; HNRNPU (BioGRID) [PMID 35831314]; HSF1 (BioGRID) [PMID 35831314, 36339263]; HSP90AA1 (IntAct/BioGRID) [PMID 15047060, 16263121, 26344197]; HSP90AB1 (IntAct/BioGRID/HPRD) [PMID 15047060, 16263121, 26344197]; HSPA1A (BioGRID/HPRD) [PMID 16263121, 32687490, 35831314]; HSPA1B (BioGRID/HPRD) [PMID 16263121, 32687490, 35831314]; HSPA1L (BioGRID) [PMID 22863883]; HSPA5 (IntAct) [PMID 17174955]; HSPA6 (BioGRID) [PMID 35831314]; HSPA7 (BioGRID) [PMID 32687490, 35831314]; HSPA8 (IntAct/BioGRID) [PMID 15047060, 26344197, 32687490, 35831314]; HSPA9 (BioGRID) [PMID 22863883, 35831314]; HSPB1 (BioGRID) [PMID 35831314]; HSPB2 (IntAct/BioGRID) [PMID 26465331]; HSPD1 (IntAct/BioGRID) [PMID 15047060, 17174955, 22939629, 35831314]; HSPH1 (HPRD) [PMID 16263121]; HTT (IntAct/BioGRID/HPRD) [PMID 8612237, 16492755, 17500595, 32814053]; HUWE1 (BioGRID) [PMID 25147182].
GAPDH interacts with IARS2 (HPRD) [PMID 16263121]; ICAM1 (BioGRID) [PMID 23463506]; IKZF1 (BioGRID) [PMID 35583604]; IKZF3 (BioGRID) [PMID 35583604]; ILF2 (BioGRID) [PMID 35831314]; ILF3 (BioGRID) [PMID 35831314]; INSIG2 (BioGRID) [PMID 32322062]; INTS9 (BioGRID) [PMID 35271311]; IQCB1 (IntAct/BioGRID) [PMID 21565611]; IRF3 (IntAct) [PMID 17599067]; ISG15 (BioGRID) [PMID 16815975, 33024031]; ITFG1 (BioGRID) [PMID 25437307]; ITGA4 (BioGRID) [PMID 22623428]; ITGB5 (IntAct/BioGRID) [PMID 23414517]; JUN (BIND/IntAct) [PMID 15546613, 25609649]; JUP (BioGRID) [PMID 27684187]; KARS1 (IntAct/BioGRID) [PMID 21900206]; KAT5 (BIND/IntAct/BioGRID/HPRD) [PMID 15383276, 32814053]; KAT6A (BioGRID) [PMID 36180891]; KCNE3 (IntAct/BioGRID) [PMID 21900206]; KCTD9 (BioGRID) [PMID 36055981]; KEAP1 (BioGRID) [PMID 31491600]; KIF14 (BioGRID) [PMID 31586073]; KIF23 (BioGRID) [PMID 31586073]; KMT2A (BIND) [PMID 15960974].
GAPDH interacts with KNL1 (IntAct/BioGRID) [PMID 26496610]; KPNA2 (IntAct) [PMID 25702638]; KPNA4 (IntAct) [PMID 22810585]; KPNB1 (IntAct) [PMID 15047060]; KRAS (BioGRID) [PMID 27684187]; KRT17 (BioGRID) [PMID 29859926]; KRT39 (IntAct/BioGRID) [PMID 30021884]; L1TD1 (IntAct) [PMID 25702638]; LAMA4 (IntAct/BioGRID/HPRD) [PMID 16169070]; LAMTOR5 (IntAct/BioGRID/HPRD) [PMID 16169070]; LCK (IntAct) [PMID 15047060]; LDHA (HPRD) [PMID 16263121]; LGALS9 (BioGRID) [PMID 31995728]; LIG4 (BioGRID) [PMID 22990118]; LIN28A (IntAct) [PMID 25702638]; LINC01554 (BioGRID) [PMID 30809309]; LMNA (BioGRID) [PMID 35271311]; LNP1 (IntAct/BioGRID) [PMID 30021884]; LOXL2 (BioGRID) [PMID 31409639]; LRPPRC (IntAct) [PMID 15047060]; LRRK2 (IntAct) [PMID 31046837]; MAGEL2 (BioGRID) [PMID 34265304]; MALAT1 (BioGRID) [PMID 28973437]; MAOA (IntAct) [PMID 17174955]; MAP1B (BioGRID) [PMID 35777956].
GAPDH interacts with MAP1LC3A (IntAct) [PMID 20562859]; MAP1LC3B (IntAct) [PMID 20562859]; MAP3K14 (IntAct) [PMID 14743216]; MAP3K3 (IntAct) [PMID 14743216]; MAP3K5 (BioGRID) [PMID 25391652]; MAPK1 (IntAct/BioGRID) [PMID 18230642, 18624398]; MAPK13 (IntAct) [PMID 19135240]; MAPK7 (IntAct/BioGRID) [PMID 23428871, 23602568]; MAPT (IntAct) [PMID 26269332, 35063084]; MAT2B (BioGRID) [PMID 22863883]; MAU2 (BioGRID) [PMID 31010829]; MCL1 (IntAct) [PMID 19683529]; MCM2 (BioGRID) [PMID 25963833]; MCM5 (BioGRID) [PMID 25963833]; MDH1 (HPRD) [PMID 16263121]; MDH2 (BioGRID) [PMID 31536960]; MDM2 (BioGRID) [PMID 17373842]; MED8 (IntAct/BioGRID) [PMID 26496610]; MEPCE (BioGRID) [PMID 29845934]; METAP2 (BioGRID) [PMID 22863883]; METTL14 (IntAct/BioGRID) [PMID 29507755]; METTL3 (IntAct/BioGRID) [PMID 29507755]; MICALL2 (BioGRID) [PMID 36307841]; MKNK2 (BioGRID) [PMID 35271311]; MME (IntAct) [PMID 15047060].
GAPDH interacts with MMGT1 (BioGRID) [PMID 27342126]; MOB3C (BioGRID) [PMID 37536630]; MPO (IntAct) [PMID 17174955]; MSN (BioGRID) [PMID 35831314]; MSRB3 (BioGRID) [PMID 26344197]; MTHFD1 (HPRD) [PMID 16263121]; MTNR1A (IntAct/BioGRID) [PMID 26514267]; MYC (BIND/BioGRID) [PMID 12857727, 29467282, 35013218, 36424410]; MYCN (BioGRID) [PMID 35013218]; MYG1 (HPRD) [PMID 16263121]; MYH9 (HPRD) [PMID 16263121]; MYL12A (IntAct) [PMID 15047060]; MYL6 (IntAct) [PMID 15047060]; MYOC (BioGRID/HPRD) [PMID 16289162]; NAA40 (BioGRID) [PMID 33916271]; NANS (HPRD) [PMID 16263121]; NAPA (IntAct) [PMID 28877994]; NAPG (IntAct) [PMID 28877994]; NBR1 (BioGRID) [PMID 33545068]; NCAPD3 (IntAct) [PMID 29028794]; NCBP1 (IntAct/BioGRID) [PMID 32960270, 35831314]; NCBP2 (IntAct) [PMID 32960270]; NCL (IntAct/BioGRID) [PMID 15047060, 35831314]; NCOR1 (BIND) [PMID 15531890]; NCOR2 (BIND) [PMID 15531890].
GAPDH interacts with NDN (IntAct/BioGRID) [PMID 32529326]; NDUFB6 (IntAct/BioGRID) [PMID 30021884]; NEBL (IntAct/BioGRID) [PMID 30021884]; NEDD8 (IntAct/BioGRID) [PMID 21145461]; NEK2 (BioGRID) [PMID 29863498]; NFKB1 (IntAct) [PMID 25609649]; NFYC (IntAct/BioGRID) [PMID 21900206]; NIPBL (BioGRID) [PMID 31010829]; NKX2-1 (BioGRID) [PMID 28192407]; NLE1 (BioGRID) [PMID 37689310]; NLRP2 (BioGRID) [PMID 26344197]; NMRAL1 (BioGRID) [PMID 31796584]; NOS2 (IntAct) [PMID 25417112]; NPAT (BioGRID) [PMID 12887926]; NPM1 (IntAct/BioGRID) [PMID 15047060, 23027902, 23402259, 34079125]; NR1H4 (BIND/BioGRID/HPRD) [PMID 15604093]; NR2C2 (BioGRID) [PMID 30463901]; NSRP1 (BioGRID) [PMID 35831314]; NTRK1 (BioGRID) [PMID 25921289]; NUDC (BioGRID) [PMID 26344197]; NUDCD2 (BioGRID) [PMID 32665550]; NUFIP2 (IntAct/BioGRID) [PMID 21653829]; NUMA1 (HPRD) [PMID 16263121]; NUP107 (IntAct/BioGRID) [PMID 30021884]; NUP43 (BioGRID) [PMID 37689310].
GAPDH interacts with OBSCN (IntAct/BioGRID) [PMID 30021884]; OBSL1 (BioGRID) [PMID 24711643]; OGT (BioGRID) [PMID 32994395]; OLA1 (BioGRID) [PMID 22939629]; OSMR (IntAct/BioGRID) [PMID 21900206]; OSTF1 (IntAct/BioGRID) [PMID 21900206]; OTUB1 (IntAct) [PMID 26752685]; OTUB2 (BioGRID) [PMID 30662561]; PABPC1 (BioGRID) [PMID 35831314]; PABPC4 (BioGRID) [PMID 35831314]; PABPN1 (BioGRID) [PMID 22939629, 35831314]; PAFAH1B3 (IntAct/BioGRID/HPRD) [PMID 16169070]; PAK2 (BioGRID) [PMID 35831314]; PAK4 (IntAct) [PMID 29100370]; PCDHA4 (IntAct/BioGRID/HPRD) [PMID 16169070]; PCNA (IntAct/BioGRID) [PMID 20849852]; PDCD10 (BioGRID) [PMID 35831314]; PDIA2 (BioGRID/HPRD) [PMID 11488911]; PDIA3 (BioGRID) [PMID 35831314]; PFKL (BioGRID) [PMID 35831314]; PGAM1 (BioGRID) [PMID 22939629, 26344197]; PGAM2 (BioGRID) [PMID 26344197]; PGK1 (IntAct/BioGRID/HPRD) [PMID 8075252, 9308888, 16263121, 20392205, 22939629, 26344197]; PGR (IntAct) [PMID 33846359]; PHB1 (IntAct) [PMID 15047060].
GAPDH interacts with PHF19 (IntAct/BioGRID) [PMID 30021884]; PHGDH (IntAct) [PMID 28877994]; PIAS1 (BioGRID) [PMID 34537242]; PIH1D1 (BioGRID) [PMID 28515276]; PIK3R1 (BioGRID) [PMID 26839216]; PINK1 (BioGRID) [PMID 31300519]; PITX1 (BIND) [PMID 15960973]; PKM (BioGRID/HPRD) [PMID 16263121, 22939629, 26344197]; PLD2 (BioGRID/HPRD) [PMID 12753082]; PLEKHA4 (BioGRID) [PMID 31091453]; PLEKHA7 (IntAct) [PMID 28877994]; POT1 (IntAct/BioGRID) [PMID 21044950]; POU2F1 (BioGRID) [PMID 12887926]; POU2F2 (BioGRID) [PMID 12887926]; POU5F1 (BioGRID) [PMID 21151833]; PPIA (BioGRID) [PMID 25678563]; PPIB (BioGRID) [PMID 22863883]; PPM1E (HPRD) [PMID 15680915]; PPME1 (BioGRID) [PMID 26499835]; PPP1R12A (BioGRID) [PMID 35831314]; PPP2R2A (BioGRID) [PMID 19156129]; PPP4R3A (BioGRID) [PMID 26344197]; PPP5C (BioGRID) [PMID 22863883]; PPP6C (BioGRID) [PMID 27684187]; PPT1 (BioGRID) [PMID 26217791].
GAPDH interacts with PRC1 (BioGRID) [PMID 31586073]; PRDX1 (IntAct/BioGRID/HPRD) [PMID 16169070, 26344197]; PRDX2 (BioGRID) [PMID 26344197, 35831314]; PRDX5 (BioGRID) [PMID 26344197]; PREP (IntAct) [PMID 23348613]; PRKACA (IntAct/BioGRID) [PMID 32814053, 35831314]; PRKCI (BioGRID/HPRD) [PMID 11724794]; PRKCZ (BioGRID) [PMID 29491746]; PRKDC (HPRD) [PMID 16263121]; PRKN (IntAct/BioGRID) [PMID 18362144, 24244333, 25959826, 32929329, 35256949, 35509820]; PRMT1 (BioGRID) [PMID 34728620]; PRPF40A (BioGRID) [PMID 16055720]; PRPF8 (BioGRID) [PMID 28515276]; PRRC2C (BioGRID) [PMID 35831314]; PRTN3 (IntAct) [PMID 17174955]; PRUNE2 (IntAct) [PMID 32814053]; PSAT1 (HPRD) [PMID 16263121]; PSEN1 (IntAct/BioGRID) [PMID 21163940]; PSMA3 (BioGRID) [PMID 22079093]; PSMB5 (HPRD) [PMID 16263121]; PSMD11 (IntAct/BioGRID/HPRD) [PMID 16169070, 35831314]; PSMD3 (BioGRID) [PMID 26344197]; PTK2 (BioGRID) [PMID 18206965]; PTPRF (BioGRID) [PMID 25458010]; PUF60 (IntAct/BioGRID) [PMID 32814053, 35831314].
GAPDH interacts with PXN (BIND) [PMID 15163412]; PYGB (BioGRID) [PMID 35831314]; QARS1 (BioGRID) [PMID 35831314]; QKI (BioGRID) [PMID 25852190]; QRICH2 (IntAct/BioGRID) [PMID 17353931]; RAB2A (HPRD) [PMID 15485821]; RABGGTA (IntAct/BioGRID) [PMID 28514442, 33961781]; RACK1 (IntAct) [PMID 15047060]; RAD52 (IntAct/BioGRID) [PMID 19338310]; RAF1 (IntAct/BioGRID) [PMID 36244648, 37045861]; RAN (IntAct/BioGRID) [PMID 15047060, 35831314]; RANBP2 (BioGRID) [PMID 35831314]; RAP1GDS1 (BioGRID) [PMID 22863883]; RARA (BioGRID) [PMID 23027902, 23402259, 34079125]; RARS1 (BioGRID) [PMID 35831314]; RBBP7 (BioGRID) [PMID 37689310]; RBL2 (BIND) [PMID 15525513]; RBM39 (BioGRID) [PMID 28302793]; RBM5 (IntAct/BioGRID) [PMID 21900206]; RECQL4 (BioGRID) [PMID 29229926]; REL (IntAct) [PMID 14743216]; RIN3 (IntAct/BioGRID) [PMID 32552912]; RIOK1 (BioGRID) [PMID 21081503]; RIPK2 (IntAct) [PMID 14743216]; RNF113A (BioGRID) [PMID 35819319].
GAPDH interacts with RNF123 (BioGRID) [PMID 29676528]; RNF4 (BioGRID) [PMID 29180619]; RNF8 (BioGRID) [PMID 35831895]; RNLS (IntAct) [PMID 30456273]; RO60 (BioGRID) [PMID 35831314]; RPA1 (BioGRID) [PMID 24332808]; RPA2 (IntAct/BioGRID/HPRD) [PMID 16169070, 24332808]; RPA3 (BioGRID) [PMID 24332808]; RPL10 (IntAct) [PMID 27184079]; RPL11 (IntAct) [PMID 15047060]; RPL13 (IntAct) [PMID 27184079]; RPL18 (IntAct) [PMID 15047060]; RPL22 (IntAct) [PMID 15047060]; RPL29 (IntAct) [PMID 27184079]; RPL3 (IntAct) [PMID 27184079]; RPL5 (HPRD) [PMID 16263121]; RPL7 (IntAct/HPRD) [PMID 15047060, 16263121]; RPL7A (IntAct) [PMID 15047060]; RPLP0 (IntAct/BioGRID/HPRD) [PMID 15047060, 16263121, 35831314]; RPLP1 (IntAct) [PMID 15047060]; RPN1 (IntAct) [PMID 28877994]; RPRD1B (IntAct) [PMID 28877994]; RPS10 (IntAct) [PMID 15047060]; RPS12 (IntAct) [PMID 15047060, 27184079]; RPS13 (IntAct) [PMID 15047060].
GAPDH interacts with RPS18 (IntAct) [PMID 15047060]; RPS19 (IntAct) [PMID 15047060]; RPS24 (IntAct) [PMID 15047060]; RPS3 (BioGRID) [PMID 35831314]; RPS3A (IntAct/BioGRID/HPRD) [PMID 15047060, 16263121, 35831314]; RPS4X (IntAct/HPRD) [PMID 15047060, 16263121]; RPS6 (IntAct/HPRD) [PMID 16263121, 27184079]; RPS7 (IntAct) [PMID 15047060]; RPS8 (IntAct) [PMID 15047060]; RPS9 (IntAct/BioGRID) [PMID 15047060, 35831314]; RPSA (IntAct/HPRD) [PMID 15047060, 16263121, 28877994]; RRBP1 (IntAct) [PMID 28877994]; RSPRY1 (IntAct) [PMID 28877994]; RWDD2B (BioGRID) [PMID 33961781]; RXFP4 (IntAct/BioGRID) [PMID 28298427]; S100A2 (BioGRID) [PMID 35831314]; S100A6 (HPRD) [PMID 1999197]; S100A8 (IntAct) [PMID 25417112]; S100A9 (IntAct) [PMID 25417112]; SAFB (IntAct) [PMID 28877994]; SAR1B (BioGRID) [PMID 35271311, 35844135]; SCARB2 (IntAct) [PMID 17174955]; SDC4 (IntAct) [PMID 28877994]; SEC13 (IntAct) [PMID 28877994]; SEC23A (IntAct) [PMID 28877994].
GAPDH interacts with SEC23B (IntAct) [PMID 28877994]; SEC24C (IntAct) [PMID 28877994]; SEC62 (IntAct/BioGRID) [PMID 30021884]; SEH1L (IntAct) [PMID 28877994]; SEMA7A (IntAct) [PMID 28877994]; SEPHS1 (IntAct) [PMID 28877994]; SEPTIN2 (IntAct) [PMID 28877994]; SEPTIN7 (IntAct) [PMID 28877994]; SERBP1 (BioGRID) [PMID 33961781]; SERF2 (HPRD) [PMID 16263121]; SERPINB9 (IntAct/BioGRID/HPRD) [PMID 16169070]; SERPINH1 (IntAct) [PMID 28877994]; SET (IntAct/BioGRID) [PMID 16474839, 28877994]; SETD1A (IntAct) [PMID 28877994]; SF1 (IntAct) [PMID 28877994]; SFPQ (IntAct) [PMID 28877994]; SGF29 (IntAct) [PMID 28877994]; SGK1 (IntAct) [PMID 17353931]; SGTA (IntAct) [PMID 28877994]; SH3GL1 (IntAct) [PMID 28877994]; SH3KBP1 (IntAct) [PMID 28877994]; SHANK3 (IntAct/BioGRID) [PMID 21653829]; SHKBP1 (IntAct) [PMID 28877994]; SIAH1 (BioGRID/HPRD) [PMID 15951807, 22534308, 23027902, 25391652, 26438826]; SIPA1L3 (IntAct) [PMID 28877994].
GAPDH interacts with SIRT1 (BioGRID) [PMID 20972425]; SIRT6 (BioGRID) [PMID 24169447]; SKP1 (BioGRID) [PMID 35831314]; SLBP (IntAct) [PMID 28877994]; SLC25A3 (IntAct) [PMID 25417112]; SLC25A5 (IntAct) [PMID 17174955]; SLC25A6 (IntAct) [PMID 17174955]; SLC2A1 (IntAct/HPRD) [PMID 2394733, 23219802]; SLC2A4 (BioGRID/HPRD) [PMID 16396496]; SLC40A1 (IntAct) [PMID 23219802]; SLC41A3 (IntAct) [PMID 32814053]; SLC4A1 (IntAct) [PMID 20980406, 23219802]; SLC4A2 (IntAct) [PMID 20980406]; SLC4A3 (IntAct/BioGRID) [PMID 30021884]; SMARCA2 (IntAct/BioGRID) [PMID 21653829]; SMARCA4 (BIND) [PMID 15616580]; SMARCA5 (BIND) [PMID 15616580]; SMC3 (BioGRID) [PMID 31010829]; SMG1 (IntAct) [PMID 19417104]; SMN1 (IntAct/BioGRID) [PMID 21900206, 28877994]; SMN2 (IntAct/BioGRID) [PMID 21900206, 28877994]; SMTN (IntAct) [PMID 28877994]; SNAI1 (BioGRID) [PMID 29331416]; SNAP25 (IntAct) [PMID 30610939]; SNCA (IntAct/BioGRID) [PMID 15673432, 21900206].
GAPDH interacts with SNIP1 (BioGRID) [PMID 30404004]; SNRNP40 (BioGRID) [PMID 37689310]; SNRNP70 (IntAct) [PMID 28877994]; SNW1 (IntAct) [PMID 28877994]; SNX9 (IntAct) [PMID 28877994]; SOD1 (IntAct/BioGRID) [PMID 26344197, 29128334]; SORBS1 (IntAct) [PMID 28877994]; SORBS2 (IntAct) [PMID 28877994]; SP1 (BIND) [PMID 15550242]; SPAG6 (IntAct/BioGRID) [PMID 30021884]; SPDL1 (BioGRID) [PMID 30258100]; SPINT1 (IntAct) [PMID 28877994]; SPOP (BioGRID) [PMID 32905556]; SPRTN (BioGRID) [PMID 33567341]; SPTAN1 (IntAct/HPRD) [PMID 16263121, 28877994]; SPTBN1 (IntAct) [PMID 28877994]; SQSTM1 (IntAct) [PMID 28877994]; SRA1 (BioGRID) [PMID 35831314]; SRC (IntAct) [PMID 28877994]; SRRM2 (IntAct) [PMID 28877994]; SRRT (IntAct) [PMID 28877994]; SRSF1 (IntAct) [PMID 19116412]; SRSF10 (BioGRID) [PMID 34316707]; SSB (BioGRID) [PMID 35831314]; SSBP1 (BioGRID) [PMID 35831314].
GAPDH interacts with SSR1 (IntAct) [PMID 28877994]; SSRP1 (BIND/IntAct) [PMID 15047060, 15616580]; STAT5A (BIND) [PMID 15735688]; STAU1 (BioGRID) [PMID 23125841]; STIP1 (BioGRID) [PMID 12887926]; STK4 (IntAct) [PMID 23386615]; STOM (IntAct) [PMID 23219802]; STOML2 (IntAct) [PMID 28877994]; STON2 (IntAct) [PMID 28877994]; STS (IntAct) [PMID 17174955]; SVIL (IntAct/BioGRID) [PMID 30021884]; SYNCRIP (BIND/BioGRID) [PMID 15479637, 35831314]; SYT6 (BioGRID) [PMID 33961781]; TACO1 (BioGRID) [PMID 26344197]; TANGO2 (BioGRID) [PMID 26344197]; TARDBP (BioGRID) [PMID 29715546]; TBK1 (IntAct) [PMID 14743216, 17599067]; TCP1 (HPRD) [PMID 16263121]; TERF1 (IntAct/BioGRID) [PMID 21044950]; TET2 (BioGRID) [PMID 29735542]; TEX101 (IntAct/BioGRID) [PMID 30097533]; TFCP2 (BioGRID) [PMID 31501420]; TGOLN2 (BioGRID) [PMID 35696571]; TINF2 (IntAct/BioGRID) [PMID 21044950]; TK1 (IntAct/BioGRID/HPRD) [PMID 16169070, 21900206].
GAPDH interacts with TKT (BioGRID) [PMID 26344197]; TLN1 (BioGRID) [PMID 35831314]; TNFRSF1B (IntAct) [PMID 14743216]; TNIP2 (BioGRID) [PMID 27609421]; TNPO1 (IntAct) [PMID 15047060]; TP53 (BIND/BioGRID) [PMID 15735750, 15897882, 16009130, 18552833, 32807901]; TPI1 (BioGRID) [PMID 22939629, 26344197]; TPM3 (HPRD) [PMID 16263121]; TPP1 (IntAct) [PMID 17174955]; TPPP (HPRD) [PMID 17027006]; TPT1 (IntAct) [PMID 27184079, 27607350]; TRAF1 (IntAct) [PMID 14743216]; TRAP1 (BioGRID) [PMID 24113185, 26344197]; TRIM23 (BioGRID) [PMID 35844135]; TRIM25 (IntAct/BioGRID) [PMID 22810585, 29117863]; TRIM31 (BioGRID) [PMID 34650049]; TRIM37 (BioGRID) [PMID 33194618]; TRIM67 (BioGRID) [PMID 36215168]; TSC2 (IntAct/BioGRID) [PMID 21653829]; TSC22D1 (IntAct) [PMID 34681573]; TSHZ3 (IntAct/BioGRID) [PMID 30021884]; TUBA1A (IntAct/BioGRID) [PMID 15047060, 22863883]; TUBA1C (BioGRID) [PMID 22863883]; TUBB (IntAct/BioGRID) [PMID 15047060, 22863883]; TUFM (BioGRID) [PMID 22863883].
GAPDH interacts with TXN (IntAct/BioGRID) [PMID 17353931, 32814053]; TXNIP (BioGRID) [PMID 31669268]; TYMP (BioGRID) [PMID 22863883]; UBA1 (HPRD) [PMID 16263121]; UBB (IntAct) [PMID 15047060]; UBE2M (BioGRID) [PMID 28581483]; UBQLN1 (BioGRID) [PMID 22863883]; UBQLN2 (BioGRID) [PMID 30442662]; UFL1 (BioGRID) [PMID 32807901]; USP11 (BioGRID) [PMID 33567341]; USP14 (BioGRID) [PMID 30425250]; USP25 (BioGRID) [PMID 16501887]; VAPB (IntAct) [PMID 17540579]; VCAM1 (IntAct/BioGRID) [PMID 19738201, 22623428]; VCL (BIND) [PMID 15163412]; VCP (BioGRID) [PMID 35562734]; VDAC1 (IntAct) [PMID 15047060, 17174955]; VDAC2 (IntAct) [PMID 15047060]; VDAC3 (IntAct) [PMID 15047060]; VIM (IntAct) [PMID 15047060]; VIRMA (BioGRID) [PMID 29507755]; WDR5 (BioGRID) [PMID 33022573, 35831314]; WEE2-AS1 (BioGRID) [PMID 36123327]; XPO1 (HPRD) [PMID 16263121]; YAF2 (BioGRID) [PMID 27684187].
GAPDH interacts with YAP1 (BioGRID) [PMID 31501420]; YBX1 (IntAct/BioGRID) [PMID 15047060, 35831314]; YWHAE (IntAct/BioGRID) [PMID 21900206, 27184079]; YWHAG (BioGRID) [PMID 22863883]; YWHAQ (BioGRID) [PMID 15161933]; YWHAZ (IntAct) [PMID 15161933]; ZBTB18 (IntAct) [PMID 35800763]; ZC3H18 (BioGRID) [PMID 29298432]; ZFP36L2 (BioGRID) [PMID 29449217]; ZIC1 (IntAct/BioGRID) [PMID 28514442]; ZNF598 (BioGRID) [PMID 28685749]; ZNF646 (IntAct/BioGRID) [PMID 30021884]; ZNF891 (IntAct/BioGRID) [PMID 30021884]; ZNF92 (IntAct/BioGRID) [PMID 30021884]; ZRANB1 (BioGRID) [PMID 35944360]; ZUP1 (BioGRID) [PMID 29563501].
GAPDH is in a complex with ECSIT (CORUM) [PMID 17344420]; EPRS1 (IntAct/CORUM) [PMID 14681455, 15479637, 22386318, 29152905]; HMGB1 (CORUM) [PMID 12517784]; HMGB2 (CORUM) [PMID 12517784]; HSPA8 (CORUM) [PMID 12517784]; MT-CO2 (CORUM) [PMID 17344420]; NDUFAF1 (CORUM) [PMID 17344420]; PDIA3 (CORUM) [PMID 12517784]; RPL13A (IntAct/CORUM) [PMID 14681455, 15479637, 22386318, 29152905]; SYNCRIP (IntAct/CORUM) [PMID 14681455, 15479637, 22386318, 29152905]; TRAF6 (CORUM) [PMID 17344420].